# arthrogryposis multiplex congenita-4

Organism: Saccharomyces cerevisiae S288C
Source: Alliance of Genome Resources disease annotations
Evidence codes: IEA electronic annotation

An arthrogryposis multiplex congenita that has material basis in homozygous mutation in the SCYL2 gene on chromosome 12q23.

Associated genes (1):
- SCY1 (Scy1p): implicated via orthology, IEA based on SCYL2 (Hsa)

Identifier: DOID:0080980
Synonyms: AMC4; AMCNACC; neurogenic arthrogryposis multiplex congenita 4 with agenesis of the corpus callosum; neurogenic arthrogryposis multiplex congenita with agenesis of the corpus callosum; SCYL2-RELATED DISORDER; Zain syndrome
Parent terms: is a arthrogryposis multiplex congenita
